pyrimidine nucleotide import into mitochondrion
Aspergillus nidulans FGSC A4, Gene Ontology annotations

The process in which a pyrimidine nucleotide is transported across the mitochondrial inner membrane, into the mitochondrial matrix.

Identifier: GO:1990519
Synonyms: mitochondrial pyrimidine nucleotide import
Parent terms: is a pyrimidine nucleotide transport; is a pyrimidine-containing compound transmembrane transport; is a nucleotide transmembrane transport
Aspect: biological process
Evidence codes: IBA biological aspect of ancestor

Genes annotated directly (2):
- ANIA_00346 (putative mitochondrial carrier protein (Rim2)): involved in, IBA
- ANIA_04387 (putative mitochondrial carrier protein): involved in, IBA
